# HYCANTHONE

Organism: Homo sapiens
Source: Harmonizome dataset DGIdb Drug Targets 2026
Set type: drug
Association: protein-drug associations by data aggregation and curation
Measurement: association by data aggregation

A thioxanthen-9-one compound having a hydroxymethyl substituent at the 1-position and a 2-[(diethylamino)ethyl]amino substituent at the 4-position. It was formerly used (particularly as the monomethanesulfonic acid salt) as a schistosomicide for individual or mass treatement of infection with Schistosoma haematobium and S. mansoni, but due to its toxicity and concern about possible carcinogenicity, it has been replaced by other drugs such as praziquantel. (Chemical Entities of Biological Interest Ontology, CHEBI_52768)

Genes (19):
- MGMT (O-6-methylguanine-DNA methyltransferase)
- RAD54L (RAD54 like)
- RAD52 (RAD52 DNA repair protein)
- PPARD (peroxisome proliferator activated receptor delta)
- HIF1A (hypoxia inducible factor 1 subunit alpha)
- HTT (huntingtin)
- APEX1 (apurinic/apyrimidinic endodeoxyribonuclease 1)
- POLB (DNA polymerase beta)
- FEN1 (flap structure-specific endonuclease 1)
- POLI (DNA polymerase iota)
- CYP2C9 (cytochrome P450 family 2 subfamily C member 9)
- CYP2C19 (cytochrome P450 family 2 subfamily C member 19)
- ATXN2 (ataxin 2)
- CYP2D6 (cytochrome P450 family 2 subfamily D member 6 (gene/pseudogene))
- IDH1 (isocitrate dehydrogenase (NADP(+)) 1)
- CYP3A4 (cytochrome P450 family 3 subfamily A member 4)
- CYP1A2 (cytochrome P450 family 1 subfamily A member 2)
- NFE2L2 (NFE2 like bZIP transcription factor 2)
- AR (androgen receptor)

Link: https://dgidb.org/results?searchType=drug&searchTerms=HYCANTHONE
